Transcription factor: DRAP1 (DR1 associated protein 1)
Species: Homo sapiens
Database: ChEA3 tissue library, liver
Content: genes co-expressed with the factor in samples of this tissue

Co-expressed genes (300):
C11orf68, ZNF428, CCDC85B, PDAP1, BRMS1, RBM42, UBTD1, ZFPL1, SART1, PPP1R14B, DDA1, LGALS1, LMNA, UBXN1, CHLSN, MZT2B, CCDC124, CAPNS1, TMEM115, URM1, PPP4C, EIF3G, TAF6, PSMD2, COPS6,
DCTN1, FIBP, SLX9, SRM, TFPT, FAM50A, TRMT61A, SSNA1, CD2BP2, TBCB, TUSC2, SH3GL1, ZNF668, HOMER3, REXO4, EVA1B, CTB-50L17.10, MPG, CCDC137, POLR2L, NAT14, PIN1, FOXD1, CLTA, TSR3,
PFDN2, LIMK1, MAF1, MCRIP1, FAU, SSBP4, HSF1, UCHL1, BABAM1, FOSL1, HSPB1, DOHH, YKT6, NOC2L, PLOD3, UBA52, TPM2, B3GAT3, PSMC3, C1orf35, GADD45GIP1, RTL8C, FDX2, G6PC3, SURF2,
EMD, CENPB, PKM, RRP9, REXO2, SAC3D1, HMGA1, CHPF2, UBL7, MARCHF4, TADA3, ERI3, AURKAIP1, SLC52A2, CBARP, ZYX, GNAI2, NR1H2, TWIST2, ADRM1, GPR137, DNLZ, ENTREP3, TWF2, GSK3A,
RPS6KA4, STX10, CUTA, ESS2, CNIH2, C1orf122, WDR46, PEA15, RAB13, C1orf216, FLYWCH2, VEGFB, FKBP8, C19orf47, RAB35, NCDN, MRPL12, UBE2J2, SF3B4, MZT2A, GNL1, EXOSC4, NDUFB7, TBX2, ADISSP,
TMUB1, KCTD17, RALY, RNASEH2C, SCARA3, DDX49, CCDC102A, CAVIN3, TSC22D4, RPL35, CDC37, SLC39A13, TMEM35A, RPLP1, ARHGAP23, ARL2, MRPL28, RRS1, CHN1, C19orf53, ARHGDIA, BCL7C, NEDD8, PIGT, RP11-73M18.2,
AIP, RAB5C, NDUFS8, ACOT8, COX8A, FOXL1, GNB2, AATF, TRHDE, POLR2E, GPSM1, NAA10, GTF2F1, LSM7, CEND1, ZNF777, LAGE3, FOXF1, GPX4, VASN, CD151, NDUFA11, BORCS8-MEF2B, SCAND1, KLF16,
PIP5K1C, PRAF2, COMMD5, MSC, AK5, RP11-989E6.13, INAFM1, CDK5, YJU2, ZNF579, SHARPIN, TEDC2, AGAP3, NIBAN2, MAP7D1, ATAD3A, RABEP2, TMEM158, TRIM62, RGS20, ANO4, CKAP4, PUF60, ERCC1, TBL3,
RRAD, MTX1, GPS1, NOC4L, FAM89B, ALYREF, LYPLA2, EDF1, ABCC1, PIANP, FAM171A2, SGTA, COTL1, FAAP20, H2AX, NELFE, PFDN6, RP11-598D12.4, ABCF1, TMEM201, RPP21, SNRPB, EVI5L, GJC2, GNB1L,
RPL28, AP2M1, MTCH1, CSNK2B, ASB6, NFKBIL1, NES, MAD1L1, PSMC5, RFXANK, EPHB2, ZBTB17, UBE2S, TPD52L2, TNIP2, AP5Z1, KLC2, FARSA, STRN4, ZNF580, SLC35B2, UBE2M, ZMYND19, SNRPF, BOP1,
MED19, SNPH, RNH1, SDF4, WNT5B, MAP2K2, SAMD1, SCAF1, CORO1B, PPP1CA, MXD4, SHC3, NUDT1, KPTN, AXL, MEA1, VAX2, PSMD4, HOXB5, SHKBP1, NCS1, UBALD2, HNRNPUL1, PAF1, VPS72,
PEX39, FTSJ3, RPS21, HRAS, SNAPC2, EMP3, INO80B, EFEMP2, SZRD1, ZNRD2, THAP4, PLCB3, AKT1S1, PPP1R37, B4GALT2, THAP7, BYSL, SCARF2, REEP2, MRPS34, TSPAN4, STIP1, GRN, GJA3, NAA80
